abnormal optic nerve innervation
Mus musculus, Mouse Genome Informatics, Mammalian Phenotype annotations of single-gene genotypes

misprojection or aberrant target finding of the second cranial nerve which is responsible for conveying visual information from the retina to the brain

Identifier: MP:0001332
Synonyms: optic nerve innervation abnormalities
Parent terms: is a abnormal sensory neuron innervation pattern; is a abnormal optic nerve morphology

Genes whose perturbation gives this phenotype (11):
- Elp1 (elongator complex protein 1): Elp1<tm1.2Id>/Elp1<tm1.2Id> PMID:22922231; Elp1<tm1.1Id>/Elp1<tm1.2Id> PMID:22922231
- Dcc (DCC netrin 1 receptor): Dcc<tm1Wbg>/Dcc<tm1Wbg> PMID:9331350
- Pax2 (paired box 2): Pax2<tm1Pgr>/Pax2<tm1Pgr> PMID:8951055
- Vax2 (ventral anterior homeobox 2): Vax2<tm1Grl>/Vax2<tm1Grl> PMID:11830578
- Scrib (scribbled planar cell polarity): Scrib<Crc>/Scrib<Crc> PMID:10862153
- Ephb1 (Eph receptor B1): Ephb1<tm1Cmn>/Ephb1<tm2Cmn> PMID:12971893
- Gpr143 (G protein-coupled receptor 143): Gpr143<tm1Inc>/Y PMID:11092754
- Vax1 (ventral anterior homeobox 1): Vax1<tm1Grl>/Vax1<tm1Grl> PMID:10601035; Vax1<tm1Pgr>/Vax1<tm1Pgr> PMID:10601036
- Nmnat2 (nicotinamide nucleotide adenylyltransferase 2): Nmnat2<Gt(EUCE0262a08)Hmgu>/Nmnat2<Gt(EUCE0262a08)Hmgu> PMID:23946398
- Pou4f2 (POU domain, class 4, transcription factor 2): Pou4f2<tm1(ALPP)Whk>/Pou4f2<tm2Whk> PMID:18434421
- Gap43 (growth associated protein 43): Gap43<tm1Mcf>/Gap43<tm1Mcf> PMID:7859286
